# Late Erythroid (id:362)

Organism: Homo sapiens
Source: Enrichr library HuBMAP ASCT plus B augmented w RNAseq Coexpression
Set type: marker genes of a cell type
Resource: https://hubmapconsortium.github.io/ccf-asct-reporter/

Genes (97):
OR2W3, FLT1P1, CMTM2, PHOSPHO1, GATA1, CEACAM3, SIGLEC5, MS4A3, VNN2, KLRF1, DCAF12, FBXO7, CSF3R, KLF1, AHSP, RGS18, C11orf21, APOBEC3A, GZMH, DEFA3, OR52K3P, ADGRE3, GYPA, CD300LB, BPGM,
CXCR2, PF4, TREM1, S100A12, EPB42, TREML2, TLR8, CA1, R3HDM4, P2RY13, S100A9, TREML1, LILRA1, GP9, HBG1, CEACAM4, PGLYRP1, FCGR3B, MCEMP1, HBG2, CXCR1, LY6G6F, PTCRA, HBD, HEMGN,
S100A8, NCOA4, SLC4A1, HBQ1, HBM, TUBB1, HBA2, HBA1, MYL4, HK3, MKRN1, ADIPOR1, LGALS12, DEFA4, CR1L, PROK2, IFIT1B, NFE2, SLFN14, DEFA1, IL18RAP, PF4V1, PADI4, MNDA, C19orf38,
HBB, CLEC12A, FPR2, CLEC4D, DPEP2, GRAP2, CXCR2P1, FPR1, ADGRG3, SLC25A37, TRIM10, SPTA1, PPBP, ALAS2, MXD1, RHAG, CAMP, CLC, DEFA1B, GYPB, CLEC1B, FCN1
